Disease: congenital myopathy 21
Species: Homo sapiens
Database: Alliance of Genome Resources disease annotations
Description: A congenital myopathy that is characterized by diaphragmatic weakness and spinal rigidity and that has material basis in homozygous mutation in the DNAJB4 gene on chromosome 1p31.
Identifier: DOID:0081353
Synonyms: CMYO21; CMYP21; congenital myopathy 21 with early respiratory failure
Parent terms: is a autosomal recessive disease; is a congenital myopathy; is a respiratory failure
Evidence codes: IAGP association of genotype and phenotype; IEA electronic annotation

Associated genes (4):
- DNAJB4 (DnaJ heat shock protein family (Hsp40) member B4): implicated via orthology, IEA based on SIS1 (Sce) | implicated, IAGP
- DNAJB13 (DnaJ heat shock protein family (Hsp40) member B13): implicated via orthology, IEA based on SIS1 (Sce)
- DNAJB1 (DnaJ heat shock protein family (Hsp40) member B1): implicated via orthology, IEA based on SIS1 (Sce)
- DNAJB5 (DnaJ heat shock protein family (Hsp40) member B5): implicated via orthology, IEA based on SIS1 (Sce)
